Organism: Homo sapiens
Source: miEAA, miRTarBase mature

microRNAs (74):
hsa-miR-4496 hsa-miR-1250-3p hsa-miR-5692b hsa-miR-218-5p hsa-miR-6783-5p hsa-miR-548f-3p hsa-miR-25-3p hsa-miR-15a-5p hsa-miR-16-5p hsa-miR-181b-5p hsa-miR-3150b-3p hsa-miR-5011-5p hsa-miR-543 hsa-miR-375-3p hsa-miR-889-3p hsa-miR-92b-3p hsa-miR-513a-3p hsa-miR-374a-5p hsa-miR-367-3p hsa-miR-103a-3p hsa-miR-6830-5p hsa-miR-548a-3p hsa-miR-541-5p hsa-miR-5692c hsa-miR-3125
hsa-miR-6077 hsa-miR-6780b-5p hsa-miR-3916 hsa-miR-4725-3p hsa-miR-5582-3p hsa-miR-513c-3p hsa-miR-4271 hsa-miR-15b-5p hsa-miR-6864-3p hsa-miR-6838-5p hsa-miR-561-5p hsa-miR-137-3p hsa-miR-151b hsa-miR-3672 hsa-miR-32-5p hsa-miR-320a-3p hsa-miR-4282 hsa-miR-369-3p hsa-miR-181d-5p hsa-miR-548ar-3p hsa-miR-548c-3p hsa-miR-873-3p hsa-miR-5681a hsa-miR-3606-3p hsa-miR-181c-5p
hsa-miR-4262 hsa-miR-195-5p hsa-miR-1277-5p hsa-miR-577 hsa-miR-433-3p hsa-miR-3925-5p hsa-miR-548az-3p hsa-miR-410-3p hsa-miR-374b-5p hsa-miR-548e-3p hsa-miR-497-5p hsa-miR-4261 hsa-miR-33a-3p hsa-miR-451b hsa-miR-363-3p hsa-miR-181a-5p hsa-miR-424-5p hsa-miR-505-5p hsa-miR-151a-5p hsa-miR-6835-3p hsa-miR-4784 hsa-miR-106a-3p hsa-miR-6859-5p hsa-miR-92a-3p

microRNA set: FKBP1A
